DNA-binding transcription activator activity, RNA polymerase II-specific
Danio rerio, Gene Ontology annotations

A DNA-binding transcription factor activity that activates or increases transcription of specific gene sets transcribed by RNA polymerase II.

Identifier: GO:0001228
Synonyms: RNA polymerase II transcription regulatory region sequence-specific DNA binding transcription factor activity involved in positive regulation of transcription; transcriptional activator activity, RNA polymerase II transcription regulatory region sequence-specific DNA binding
Parent terms: is a DNA-binding transcription factor activity, RNA polymerase II-specific; is a DNA-binding transcription activator activity
Aspect: molecular function
Evidence codes: IBA biological aspect of ancestor; IDA direct assay; IEA electronic annotation; IMP mutant phenotype; IPI physical interaction; ISS sequence or structural similarity

Genes annotated directly (8):
- bmal1b (basic helix-loop-helix ARNT like 1b): contributes to, IDA (part of circadian regulation of gene expression; part of positive regulation of transcription by RNA polymerase II; has input ezh2) PMID:29447387; IDA PMID:29447387
- clocka (clock circadian regulator a): contributes to, IDA (part of circadian regulation of gene expression; part of positive regulation of transcription by RNA polymerase II; has input ezh2) PMID:29447387; IDA PMID:29447387
- tcf21 (transcription factor 21): enables, ISS
- znf219 (zinc finger protein 219): enables, IMP PMID:24155663
- sox3 (SRY-box transcription factor 3): enables, IDA (part of regulation of transcription by RNA polymerase II; has input cyp19a1a) PMID:30588557; IMP (part of regulation of transcription by RNA polymerase II; has input cyp19a1a) PMID:30588557; IPI with cyp19a1a (part of regulation of transcription by RNA polymerase II; has input cyp19a1a) PMID:30588557; IBA
- irf4a (interferon regulatory factor 4a): enables, IDA PMID:26300447
- znf750 (zinc finger protein 750): enables, ISS; IBA
- mixl1 (Mix paired-like homeobox): enables, IMP (part of positive regulation of transcription by RNA polymerase II; has input dusp4) PMID:29275993

Genes annotated directly: enables, IBA (40):
- tfap2e (transcription factor AP-2 epsilon)
- sox21b (SRY-box transcription factor 21b)
- tfap2d (transcription factor AP-2 delta (activating enhancer binding protein 2 delta))
- gmeb2 (glucocorticoid modulatory element binding protein 2)
- meis2a (Meis homeobox 2a)
- rreb1b (ras responsive element binding protein 1b)
- sox18 (SRY-box transcription factor 18)
- sox19b (SRY-box transcription factor 19b)
- nkrf (NFKB repressing factor)
- zgc:174310 (zgc:174310)
- mazb (MYC-associated zinc finger protein b (purine-binding transcription factor))
- sox1a (SRY-box transcription factor 1a)
- pbx3a (pre-B-cell leukemia homeobox 3a)
- ubp1 (upstream binding protein 1)
- grhl2a (grainyhead like transcription factor 2a)
- znf276 (zinc finger protein 276)
- tfcp2l1 (transcription factor CP2-like 1)
- gmeb1 (glucocorticoid modulatory element binding protein 1)
- znf423 (zinc finger protein 423)
- prdm16 (PR domain containing 16)
- znf628 (zinc finger protein 628)
- atf5b (activating transcription factor 5b)
- sox21a (SRY-box transcription factor 21a)
- zbtb16b (zinc finger and BTB domain containing 16b)
- alx1 (ALX homeobox 1)
- atf4a (activating transcription factor 4a)
- pbx1b (pre-B-cell leukemia homeobox 1b)
- sox14 (SRY-box transcription factor 14)
- tfap2a (transcription factor AP-2 alpha)
- pbx2 (pre-B-cell leukemia homeobox 2)
- sox19a (SRY-box transcription factor 19a)
- zbtb48 (zinc finger and BTB domain containing 48)
- sox2 (SRY-box transcription factor 2)
- rreb1a (ras responsive element binding protein 1a)
- alx4a (ALX homeobox 4a)
- mtf1 (metal-regulatory transcription factor 1)
- zgc:171506 (zgc:171506)
- si:cabz01069015.1 (si:cabz01069015.1)
- sox1b (SRY-box transcription factor 1b)
- si:ch73-299h12.8 (si:ch73-299h12.8)

Genes annotated directly: enables, IEA (5):
rbpjl tfcp2 nfyba ehf elf3
